# KLF9 (KLF transcription factor 9)

Organism: Homo sapiens
Source: ChEA3 tissue library, pancreas
Content: genes co-expressed with the factor in samples of this tissue

Co-expressed genes (300):
NR1D2, RHOQ, SOWAHA, CYLD, CCDC149, ARHGAP44, SGMS2, CRY2, RAB21, KLF11, SNRK, ZFAND5, RNF139, KCTD18, CSRNP1, FEM1B, ADGRF5, CPEB4, FBXO3, FBXO33, FBXL3, PRPH2, MEF2A, BLTP3B, ATF6,
EPC2, MOAP1, NR3C2, MTMR10, USP38, PCDHB4, FBXL17, DYRK1A, ZYG11B, AFTPH, ADGRL4, RORA, ECPAS, SOCS5, HGF, PIGA, NEXMIF, TADA2B, RANBP6, RNF180, USP16, KCNE4, GABARAPL1, CD93, DMGDH,
TMEM167B, PPP1R2, APBA1, ZRANB1, RP3-403A15.5, UBE2J1, SAMD8, PCDH17, NR3C1, TMEM132D, ATXN1L, RNF6, BAG5, RNF19A, JAK1, ZNF639, SUCO, NAA30, ARFGAP3, KIF3B, OTUD1, UBL3, LRIG1, EPM2A, LHFPL4,
SNX9, RNF19B, PJA2, CAND2, TEF, TMEM106B, ZNRF2, CSGALNACT2, PCBP3, FHIP2A, SECISBP2L, NAP1L2, PDZD8, JMY, MACO1, SDE2, NCKAP1, SEC24D, PRDM4, RYBP, HIPK3, PDIK1L, FEM1C, WDR37, DNAJC3,
SLC1A4, TMX4, NAPB, MTMR3, AP1AR, KCNG3, CHMP1B, ZNF800, PRRX1, TBC1D15, PKD2, ZHX1, SLC22A15, ARL8B, ADORA2BP1, NAP1L3, LZTFL1, ZNF697, SNX18, SEMA6D, CPEB3, BHMT2, MAP3K2, ZNF805, SYT4,
TSPYL1, SRXN1, DYNLT3, RRAGD, RAPH1, AMER3, FBXL5, RAB12, CLDN12, THUMPD3, METTL16, SLC30A9, EAF1, PLEKHF2, HLF, HAPSTR1, IL1R1, SLC25A46, STXBP5, C9orf72, TRAPPC10, EDNRB, ABHD2, TIPARP, CAPN7,
SARAF, SLC41A2, CREBRF, RASGEF1B, PALM2AKAP2, ARHGEF12, FOXJ2, FAM135B, FOXO1, HOMER2, CCNY, RAB22A, MAPKAPK2, HIPK1, PRSS3P1, SERINC1, ACP3, LMO2, CFAP97, RAB39B, ARPP19, COG3, GPRASP1, SYT11, ZNF98,
SRP72, BPNT2, ZNF727, FAM171B, RORC, GNPDA2, KDR, MARK1, LARP1B, CSDE1, TMED7, PCDHB7, CCSER1, UFM1, PELI2, STX12, ZNF275, FMN2, EIF4B, ZFAND4, SHISAL1, SEL1L, ZBTB10, PTEN, DENND6A,
SLC25A25, GAB2, GPRIN1, KBTBD4, TMEM65, BCL2L11, KLF10, SH3GLB1, RAB11FIP2, NFIL3, BHLHE41, TRIB1, RP5-862P8.2, ZC3H12C, LIMS4, EXOC8, FBXO21, PPM1A, GOLM2, SLC23A2, PLEKHM3, XKR7, USP7, MTMR6, RAB3GAP1,
RALGAPA1, GPRASP2, ZNF333, ARRDC3, NDEL1, ATRNL1, PP2D1, COPS2, SUSD6, PRSS3P5, ZNF24, EFL1, MAP1A, SAMTOR, C2orf69, CRYBG3, USP6NL, TMF1, EPAS1, CLGN, PRKCE, ATP8A2, RCL1, COPS4, TBK1,
DPP8, PRKN, ZBED6, SEC22C, FBXO25, ZNF317, PPM1L, MIER3, TGFBR3, WDR17, PRRC1, MARCHF7, CDK5R1, PNPLA8, UBR3, MTUS2, SLC1A2, HERC3, TNFRSF11A, HNRNPH2, STAT3, ENPP4, CDS2, SETD7, DYNC1I1,
SYT14, FOXP2, COG2, PABPC1L2A, SETBP1, EPB41L4B, EML5, LRP12, ABCG1, ANKRD42, GJD2, TSHZ1, CAMKK1, TBC1D9, SLC2A13, DPT, KLF13, LHFPL2, CPLX2, KCNB2, C7, ANKRD13C, RGPD8, MFSD6, PTGR3
